# pharyngeal pouch 2

Organism: Danio rerio
Source: FishEnrichr library Phenotype GeneRIF Predicted zscore
Set type: genes predicted for the term from their co-expression with genes already linked to it

Genes (77):
- gli1 (GLI family zinc finger 1)
- egf (epidermal growth factor)
- zeb1b (zinc finger E-box binding homeobox 1b)
- chrnd (cholinergic receptor nicotinic delta subunit)
- cdh2 (cadherin 2, type 1, N-cadherin (neuronal))
- sox9a (SRY-box transcription factor 9a)
- actn3a (actinin alpha 3a)
- gsk3ba (glycogen synthase kinase 3 beta, genome duplicate a)
- col4a5 (collagen type IV alpha 5 chain)
- frem3 (Fras1 related extracellular matrix 3)
- mdka (midkine a)
- mylpfa (myosin light chain, phosphorylatable, fast skeletal muscle a)
- gatm (glycine amidinotransferase (L-arginine:glycine amidinotransferase))
- myhz2 (myosin, heavy polypeptide 2, fast muscle specific)
- fgfr3 (fibroblast growth factor receptor 3)
- vdac2 (voltage-dependent anion channel 2)
- net1 (neuroepithelial cell transforming 1)
- ntn2 (netrin 2)
- gli2a (GLI family zinc finger 2a)
- fzd2 (frizzled class receptor 2)
- ptch2 (patched 2)
- col1a1b (collagen, type I, alpha 1b)
- sparc (secreted protein, acidic, cysteine-rich (osteonectin))
- rhbg (Rh family B glycoprotein)
- col1a1a (collagen, type I, alpha 1a)
- meis1b (Meis homeobox 1 b)
- rpl5a (ribosomal protein L5a)
- cav3 (caveolin 3)
- stac3 (SH3 and cysteine rich domain 3)
- smyd1b (SET and MYND domain containing 1b)
- col11a2 (collagen, type XI, alpha 2)
- smyhc1 (slow myosin heavy chain 1)
- egfl6 (EGF like domain multiple 6)
- shhb (sonic hedgehog signaling molecule b)
- fbn3 (fibrillin 3)
- mef2ca (myocyte enhancer factor 2ca)
- boc (BOC cell adhesion associated, oncogene regulated)
- notch3 (notch receptor 3)
- pax9 (paired box 9)
- slit3 (slit homolog 3 (Drosophila))
- flncb (filamin C, gamma b (actin binding protein 280))
- abcc6a (ATP binding cassette subfamily C member 6a)
- jam3b (junctional adhesion molecule 3b)
- nr2f1a (nuclear receptor subfamily 2, group F, member 1a)
- hmcn2 (hemicentin 2)
- wnt5b (wingless-type MMTV integration site family, member 5b)
- and1 (actinodin1)
- tnni2a.4 (troponin I type 2a (skeletal, fast), tandem duplicate 4)
- atp1a1a.2 (ATPase Na+/K+ transporting subunit alpha 1a, tandem duplicate 2)
- ngs (notochord granular surface)
- col2a1a (collagen, type II, alpha 1a)
- pou3f2b (POU class 3 homeobox 2b)
- isl2a (ISL LIM homeobox 2a)
- col9a1b (collagen, type IX, alpha 1b)
- epha4a (eph receptor A4a)
- naca (nascent polypeptide associated complex subunit alpha)
- and2 (actinodin2)
- col18a1a (collagen type XVIII alpha 1 chain a)
- frem2a (FRAS1 related extracellular matrix 2a)
- sox5 (SRY-box transcription factor 5)
- lrp5 (low density lipoprotein receptor-related protein 5)
- plod1a (procollagen-lysine, 2-oxoglutarate 5-dioxygenase 1a)
- smad1 (SMAD family member 1)
- tnnt3a (troponin T type 3a (skeletal, fast))
- yap1 (Yes1 associated transcriptional regulator)
- znf503 (zinc finger protein 503)
- col4a6 (collagen, type IV, alpha 6)
- hoxc9a (homeobox C9a)
- itga8 (integrin subunit alpha 8)
- cdon (cell adhesion associated, oncogene regulated)
- foxi3a (forkhead box I3a)
- mmp11a (matrix metallopeptidase 11a)
- thbs4b (thrombospondin 4b)
- rapsn (receptor-associated protein of the synapse, 43kD)
- lama5 (laminin subunit alpha 5)
- sp9 (sp9 transcription factor)
- fgfr2 (fibroblast growth factor receptor 2)
